Organism: Homo sapiens
Source: Harmonizome dataset TISSUES Text-mining Tissue Protein Expression Evidence Scores
Set type: tissue
Association: protein-tissue associations from automated text-mining of biomedical literature
Measurement: association by text-mining

Genes (102):
F5, OR7D4, SERPINC1, PLAT, PLD5, F2, PARVA, BLVRA, PROS1, PGRMC1, ANKLE1, MTHFR, EZR, NOL9, ALB, EVL, PRKACB, MRTFB, F8, PRB3, INS, FOXC2, PIGA, IVL, TUBE1,
POMP, GSTZ1, THEM5, TAGLN2, CFL2, FOXRED1, KNG1, UBR1, PRKCZ, ASRGL1, PATE1, FAIM2, NOTCH1, EMILIN1, TIE1, DSTN, PLG, CTPS1, SERPINE1, OPN3, PPT1, HBA1, OR10K1, HBA2, PROX1,
HINT1, FLT4, GIPC1, NCOA1, OR10K2, MRTFA, F3, FBLN5, THBS4, F7, OR10T2, THBD, VEGFD, PLTP, ALYREF, TNFRSF1B, HLA-DOB, ACOT7, IL31RA, ECI1, NAA10, BCHE, WT1, REG3A, SELP,
HPN, ACSL1, PROCR, VWF, NKX2-5, RFC2, NDUFS4, KLK15, ZNF135, DNM1, GNAT3, F9, NRP2, GCG, CFL1, SERPINB3, FBN2, NOS3, HTN3, REN, FGF19, HCN4, VEGFC, WDFY2, FGR,
EPHB4, GYPA

Gene list: venous system
A system of interconnected blood vessels that returns blood to the heart from the tissue and capillary bed through progressively larger vessels. (BRENDA Tissue and Enzyme Source Ontology, BTO_0004692)
